Transcriptional activity of SMAD2/SMAD3:SMAD4 heterotrimer
Homo sapiens, Harmonizome dataset Reactome Pathways 2024

Link: https://reactome.org/PathwayBrowser/#/R-HSA-2173793
Set type: pathway
Association: protein-pathway associations from curated pathways
Measurement: association by literature curation

Genes (51):
- UBE2D3 (ubiquitin conjugating enzyme E2 D3)
- SMURF2 (SMAD specific E3 ubiquitin protein ligase 2)
- HDAC1 (histone deacetylase 1)
- COL1A2 (collagen type I alpha 2 chain)
- CDK9 (cyclin dependent kinase 9)
- JUNB (JunB proto-oncogene, AP-1 transcription factor subunit)
- CCNC (cyclin C)
- NEDD4L (NEDD4 like E3 ubiquitin protein ligase)
- PARP1 (poly(ADP-ribose) polymerase 1)
- NCOR2 (nuclear receptor corepressor 2)
- CDKN2B (cyclin dependent kinase inhibitor 2B)
- CCNT1 (cyclin T1)
- SERPINE1 (serpin family E member 1)
- SNW1 (SNW domain containing 1)
- SMAD3 (SMAD family member 3)
- MAPK3 (mitogen-activated protein kinase 3)
- FURIN (furin, paired basic amino acid cleaving enzyme)
- SP1 (Sp1 transcription factor)
- SMAD4 (SMAD family member 4)
- MAPK1 (mitogen-activated protein kinase 1)
- TGIF1 (TGFB induced factor homeobox 1)
- WWTR1 (WW domain containing transcription regulator 1)
- ATP1B4 (ATPase Na+/K+ transporting family member beta 4)
- CCNK (cyclin K)
- TGIF2 (TGFB induced factor homeobox 2)
- USP9X (ubiquitin specific peptidase 9 X-linked)
- SMAD7 (SMAD family member 7)
- E2F4 (E2F transcription factor 4)
- SKI (SKI proto-oncogene)
- PPM1A (protein phosphatase, Mg2+/Mn2+ dependent 1A)
- UBB (ubiquitin B)
- CDK8 (cyclin dependent kinase 8)
- TRIM33 (tripartite motif containing 33)
- UBE2D1 (ubiquitin conjugating enzyme E2 D1)
- CCNT2 (cyclin T2)
- TFDP1 (transcription factor Dp-1)
- UBA52 (ubiquitin A-52 residue ribosomal protein fusion product 1)
- TFDP2 (transcription factor Dp-2)
- STAT1 (signal transducer and activator of transcription 1)
- SKIL (SKI like proto-oncogene)
- YBX1 (Y-box binding protein 1)
- EP300 (EP300 lysine acetyltransferase)
- RPS27A (ribosomal protein S27a)
- UBC (ubiquitin C)
- E2F5 (E2F transcription factor 5)
- RNF111 (ring finger protein 111)
- SMAD2 (SMAD family member 2)
- MEN1 (menin 1)
- NCOR1 (nuclear receptor corepressor 1)
- MYC (MYC proto-oncogene, bHLH transcription factor)
- RBL1 (RB transcriptional corepressor like 1)
